microRNA set: cis-regulatory region sequence-specific DNA binding (GO:0000987)
Species: Homo sapiens
Database: miEAA, GO Annotations indirect mature

microRNAs (1155):
hsa-miR-1297, hsa-let-7f-5p, hsa-miR-651-5p, hsa-miR-324-5p, hsa-miR-6878-3p, hsa-miR-8067, hsa-miR-6165, hsa-miR-16-1-3p, hsa-miR-383-5p, hsa-miR-7160-3p, hsa-miR-1304-3p, hsa-miR-3614-5p, hsa-miR-4763-5p, hsa-miR-4789-3p, hsa-miR-380-3p, hsa-miR-6877-3p, hsa-miR-3196, hsa-miR-3913-5p, hsa-miR-6872-3p, hsa-miR-764, hsa-miR-3122, hsa-miR-92a-2-5p, hsa-miR-4777-3p, hsa-miR-5588-3p, hsa-miR-607,
hsa-miR-34c-3p, hsa-miR-6798-3p, hsa-miR-5680, hsa-miR-4739, hsa-miR-1224-3p, hsa-miR-376a-2-5p, hsa-miR-3934-3p, hsa-miR-541-3p, hsa-miR-371b-5p, hsa-miR-548c-5p, hsa-miR-4782-5p, hsa-miR-3689b-3p, hsa-miR-374b-5p, hsa-miR-302f, hsa-miR-183-3p, hsa-miR-6831-5p, hsa-miR-6768-3p, hsa-miR-6787-5p, hsa-miR-519e-5p, hsa-miR-552-3p, hsa-miR-6756-3p, hsa-miR-6893-5p, hsa-let-7c-5p, hsa-let-7g-3p, hsa-miR-449a,
hsa-miR-7853-5p, hsa-miR-6744-3p, hsa-miR-23c, hsa-miR-1276, hsa-miR-30b-5p, hsa-miR-185-5p, hsa-miR-30c-2-3p, hsa-miR-19a-3p, hsa-miR-562, hsa-miR-3529-3p, hsa-miR-8079, hsa-miR-6874-3p, hsa-miR-3160-3p, hsa-miR-4773, hsa-miR-6746-3p, hsa-miR-708-5p, hsa-miR-4680-5p, hsa-miR-1184, hsa-miR-4638-3p, hsa-miR-15b-3p, hsa-miR-331-3p, hsa-miR-4688, hsa-miR-3679-3p, hsa-miR-130b-3p, hsa-let-7d-5p,
hsa-miR-885-3p, hsa-miR-2467-5p, hsa-miR-1252-3p, hsa-miR-8066, hsa-miR-514a-3p, hsa-miR-3646, hsa-miR-8077, hsa-miR-18a-5p, hsa-miR-211-5p, hsa-miR-4706, hsa-miR-4323, hsa-miR-4749-3p, hsa-miR-431-5p, hsa-miR-4699-3p, hsa-miR-7156-5p, hsa-miR-6862-3p, hsa-miR-3064-3p, hsa-miR-655-3p, hsa-miR-376a-3p, hsa-miR-296-3p, hsa-miR-4789-5p, hsa-miR-1914-5p, hsa-miR-5692c, hsa-miR-5011-3p, hsa-miR-6799-5p,
hsa-miR-449b-5p, hsa-miR-5693, hsa-miR-432-3p, hsa-miR-525-3p, hsa-miR-4664-5p, hsa-miR-4723-5p, hsa-miR-4451, hsa-miR-1908-5p, hsa-miR-3612, hsa-miR-552-5p, hsa-miR-6805-5p, hsa-miR-370-3p, hsa-miR-149-3p, hsa-miR-7978, hsa-miR-365a-5p, hsa-miR-7110-5p, hsa-miR-302c-3p, hsa-miR-4732-3p, hsa-miR-4666b, hsa-miR-6894-3p, hsa-miR-548ak, hsa-miR-642b-3p, hsa-miR-106a-5p, hsa-miR-585-5p, hsa-miR-4295,
hsa-miR-3611, hsa-miR-3174, hsa-miR-6835-5p, hsa-miR-302a-3p, hsa-miR-30a-3p, hsa-miR-548ae-5p, hsa-miR-98-5p, hsa-miR-548ar-5p, hsa-miR-1247-3p, hsa-miR-1266-5p, hsa-miR-3714, hsa-miR-6762-5p, hsa-miR-218-2-3p, hsa-miR-370-5p, hsa-miR-8085, hsa-miR-186-5p, hsa-miR-6780b-5p, hsa-miR-1245b-3p, hsa-miR-95-5p, hsa-miR-103b, hsa-miR-4646-5p, hsa-miR-6734-5p, hsa-miR-186-3p, hsa-miR-4719, hsa-miR-224-3p,
hsa-miR-5697, hsa-miR-2861, hsa-miR-5582-3p, hsa-miR-548au-5p, hsa-miR-7157-3p, hsa-miR-4736, hsa-miR-3192-3p, hsa-miR-2467-3p, hsa-miR-6810-5p, hsa-miR-4761-5p, hsa-miR-611, hsa-miR-4297, hsa-miR-6129, hsa-miR-558, hsa-miR-5007-3p, hsa-miR-181a-5p, hsa-miR-4446-3p, hsa-miR-4481, hsa-miR-6803-5p, hsa-miR-10a-5p, hsa-miR-523-5p, hsa-miR-132-3p, hsa-miR-548x-5p, hsa-miR-301a-5p, hsa-miR-6867-5p,
hsa-miR-410-3p, hsa-miR-548a-5p, hsa-miR-663a, hsa-miR-3667-3p, hsa-miR-4496, hsa-miR-302a-5p, hsa-miR-518d-5p, hsa-miR-548an, hsa-miR-3128, hsa-miR-29b-1-5p, hsa-miR-1185-1-3p, hsa-miR-1227-3p, hsa-miR-6819-5p, hsa-miR-6719-3p, hsa-miR-6829-5p, hsa-miR-525-5p, hsa-miR-559, hsa-miR-6887-5p, hsa-miR-3156-3p, hsa-miR-937-5p, hsa-miR-339-5p, hsa-miR-18a-3p, hsa-miR-6731-5p, hsa-miR-6777-5p, hsa-miR-6769a-5p,
hsa-miR-873-5p, hsa-miR-615-3p, hsa-miR-1206, hsa-miR-212-3p, hsa-miR-4779, hsa-miR-661, hsa-miR-6809-3p, hsa-miR-6743-5p, hsa-miR-769-3p, hsa-miR-4775, hsa-miR-4799-3p, hsa-miR-4745-5p, hsa-miR-302b-3p, hsa-miR-4724-5p, hsa-miR-6752-5p, hsa-miR-378a-3p, hsa-miR-130a-5p, hsa-miR-4639-3p, hsa-miR-106a-3p, hsa-miR-30b-3p, hsa-miR-3180, hsa-miR-155-3p, hsa-miR-495-5p, hsa-miR-8073, hsa-miR-1914-3p,
hsa-miR-6727-3p, hsa-miR-365b-5p, hsa-miR-892b, hsa-miR-1260b, hsa-miR-3650, hsa-miR-5579-3p, hsa-miR-885-5p, hsa-miR-3934-5p, hsa-miR-8055, hsa-miR-2276-3p, hsa-miR-4278, hsa-miR-3978, hsa-miR-4699-5p, hsa-miR-381-3p, hsa-miR-27b-3p, hsa-miR-24-3p, hsa-miR-550b-3p, hsa-miR-4701-5p, hsa-miR-20b-5p, hsa-miR-498-5p, hsa-miR-3121-3p, hsa-miR-6792-5p, hsa-miR-6883-5p, hsa-miR-4427, hsa-miR-144-3p,
hsa-miR-665, hsa-miR-1197, hsa-miR-7114-5p, hsa-miR-200c-5p, hsa-miR-6760-3p, hsa-miR-330-3p, hsa-miR-3191-5p, hsa-miR-3190-3p, hsa-miR-335-3p, hsa-miR-4723-3p, hsa-miR-921, hsa-miR-6870-3p, hsa-miR-425-5p, hsa-miR-4793-3p, hsa-miR-3065-5p, hsa-miR-6785-5p, hsa-miR-98-3p, hsa-miR-6514-3p, hsa-miR-4500, hsa-miR-199a-5p, hsa-miR-1324, hsa-miR-4677-5p, hsa-miR-939-5p, hsa-miR-874-3p, hsa-miR-4791,
hsa-miR-7106-5p, hsa-miR-4433a-3p, hsa-miR-5194, hsa-miR-2114-5p, hsa-miR-7160-5p, hsa-miR-6749-3p, hsa-miR-5007-5p, hsa-miR-4257, hsa-miR-105-5p, hsa-miR-342-3p, hsa-miR-5197-5p, hsa-miR-608, hsa-miR-93-3p, hsa-miR-320a-3p, hsa-miR-4325, hsa-miR-107, hsa-miR-3666, hsa-miR-622, hsa-miR-650, hsa-miR-543, hsa-miR-4684-3p, hsa-miR-6845-5p, hsa-miR-4684-5p, hsa-miR-4697-5p, hsa-miR-4652-3p,
hsa-miR-6751-5p, hsa-miR-31-5p, hsa-miR-20a-5p, hsa-miR-520a-3p, hsa-miR-1258, hsa-miR-548y, hsa-let-7i-5p, hsa-miR-5699-5p, hsa-miR-6890-3p, hsa-miR-140-5p, hsa-miR-4762-3p, hsa-miR-3681-3p, hsa-miR-2277-5p, hsa-miR-6788-5p, hsa-miR-654-5p, hsa-miR-376a-5p, hsa-miR-933, hsa-miR-6742-5p, hsa-miR-190a-3p, hsa-miR-605-5p, hsa-miR-379-3p, hsa-miR-6729-5p, hsa-miR-625-5p, hsa-miR-6891-3p, hsa-miR-548aq-3p,
hsa-miR-6893-3p, hsa-miR-206, hsa-miR-4766-3p, hsa-miR-4749-5p, hsa-miR-4652-5p, hsa-miR-548av-5p, hsa-miR-1266-3p, hsa-miR-5089-3p, hsa-miR-522-3p, hsa-miR-6844, hsa-miR-4694-3p, hsa-miR-1271-3p, hsa-miR-92b-3p, hsa-miR-202-5p, hsa-miR-1277-5p, hsa-miR-4729, hsa-miR-571, hsa-miR-372-3p, hsa-miR-30e-3p, hsa-miR-135a-5p, hsa-miR-561-3p, hsa-miR-301a-3p, hsa-miR-590-5p, hsa-miR-2355-5p, hsa-miR-616-5p,
hsa-miR-936, hsa-miR-5696, hsa-miR-5692b, hsa-miR-4516, hsa-miR-4757-5p, hsa-miR-455-3p, hsa-let-7a-2-3p, hsa-miR-548i, hsa-miR-6509-5p, hsa-miR-4698, hsa-miR-6134, hsa-miR-141-3p, hsa-miR-378h, hsa-miR-6833-3p, hsa-miR-544a, hsa-miR-204-3p, hsa-miR-6781-3p, hsa-miR-1226-3p, hsa-miR-301b-3p, hsa-miR-496, hsa-miR-548aj-5p, hsa-miR-6829-3p, hsa-miR-5092, hsa-miR-6072, hsa-miR-374a-5p,
hsa-miR-516b-5p, hsa-miR-378e, hsa-miR-500a-3p, hsa-miR-524-5p, hsa-miR-1910-3p, hsa-miR-3188, hsa-miR-548g-3p, hsa-miR-203a-5p, hsa-miR-6819-3p, hsa-miR-4709-3p, hsa-miR-5003-5p, hsa-miR-320c, hsa-miR-6756-5p, hsa-miR-4725-3p, hsa-miR-1208, hsa-miR-323b-3p, hsa-miR-519b-5p, hsa-miR-1299, hsa-miR-5090, hsa-miR-1264, hsa-miR-7150, hsa-miR-4720-5p, hsa-let-7g-5p, hsa-miR-26b-5p, hsa-miR-511-5p,
hsa-miR-526b-3p, hsa-miR-342-5p, hsa-miR-518c-3p, hsa-miR-1468-3p, hsa-miR-6513-5p, hsa-miR-34c-5p, hsa-miR-5591-5p, hsa-miR-548c-3p, hsa-miR-3156-5p, hsa-miR-1306-5p, hsa-miR-1236-3p, hsa-miR-301b-5p, hsa-miR-367-3p, hsa-miR-548t-5p, hsa-miR-29c-3p, hsa-miR-3155b, hsa-miR-6768-5p, hsa-miR-548g-5p, hsa-miR-30c-5p, hsa-miR-6508-5p, hsa-miR-548ac, hsa-miR-888-5p, hsa-miR-4276, hsa-miR-3151-5p, hsa-miR-3177-5p,
hsa-miR-518f-5p, hsa-miR-17-5p, hsa-miR-3671, hsa-miR-6879-3p, hsa-miR-6843-3p, hsa-miR-4522, hsa-miR-5688, hsa-miR-146b-5p, hsa-miR-3913-3p, hsa-miR-4714-5p, hsa-miR-1237-5p, hsa-miR-3191-3p, hsa-miR-1267, hsa-miR-377-5p, hsa-miR-495-3p, hsa-miR-4663, hsa-miR-4703-5p, hsa-miR-219a-1-3p, hsa-miR-548ah-3p, hsa-miR-4691-5p, hsa-miR-4469, hsa-miR-6738-5p, hsa-miR-548au-3p, hsa-miR-744-5p, hsa-miR-4477a,
hsa-miR-6816-5p, hsa-miR-466, hsa-miR-4425, hsa-miR-4526, hsa-miR-3916, hsa-miR-944, hsa-miR-361-3p, hsa-miR-548j-5p, hsa-miR-6858-3p, hsa-miR-6737-5p, hsa-miR-6754-5p, hsa-miR-215-5p, hsa-miR-548am-3p, hsa-miR-577, hsa-miR-6827-5p, hsa-miR-1225-3p, hsa-miR-338-5p, hsa-miR-4801, hsa-miR-376b-3p, hsa-miR-216a-3p, hsa-miR-205-5p, hsa-miR-9500, hsa-miR-7152-5p, hsa-miR-3920, hsa-miR-193b-3p,
hsa-miR-328-5p, hsa-miR-222-3p, hsa-miR-382-3p, hsa-miR-373-5p, hsa-miR-219a-2-3p, hsa-miR-3664-5p, hsa-miR-3155a, hsa-miR-3125, hsa-miR-187-5p, hsa-miR-1233-5p, hsa-miR-372-5p, hsa-let-7e-5p, hsa-miR-1185-2-3p, hsa-miR-4662a-3p, hsa-miR-9-3p, hsa-miR-548x-3p, hsa-miR-6825-5p, hsa-miR-6806-3p, hsa-let-7c-3p, hsa-miR-101-3p, hsa-miR-5008-5p, hsa-miR-1976, hsa-miR-6842-5p, hsa-miR-6802-3p, hsa-miR-6840-5p,
hsa-miR-3131, hsa-miR-1301-3p, hsa-miR-2110, hsa-miR-3119, hsa-miR-4658, hsa-miR-4672, hsa-miR-6871-5p, hsa-miR-4314, hsa-miR-3686, hsa-miR-4270, hsa-miR-6833-5p, hsa-miR-3153, hsa-miR-4284, hsa-miR-423-5p, hsa-miR-638, hsa-miR-3195, hsa-miR-223-3p, hsa-miR-619-5p, hsa-miR-8485, hsa-miR-567, hsa-miR-548d-3p, hsa-miR-505-5p, hsa-miR-4731-3p, hsa-miR-143-3p, hsa-miR-6840-3p,
hsa-miR-520b-3p, hsa-miR-4533, hsa-miR-6130, hsa-miR-4502, hsa-miR-125a-3p, hsa-miR-548as-5p, hsa-miR-491-5p, hsa-miR-6733-5p, hsa-miR-569, hsa-miR-766-5p, hsa-miR-194-3p, hsa-miR-378f, hsa-miR-497-3p, hsa-miR-4447, hsa-miR-4659a-5p, hsa-miR-136-5p, hsa-miR-190a-5p, hsa-miR-6836-5p, hsa-miR-4433b-3p, hsa-miR-1323, hsa-miR-3657, hsa-miR-3202, hsa-miR-223-5p, hsa-miR-3928-5p, hsa-miR-520g-5p,
hsa-miR-486-5p, hsa-miR-7849-3p, hsa-miR-6083, hsa-miR-4279, hsa-miR-515-5p, hsa-miR-5581-5p, hsa-miR-4643, hsa-miR-23a-3p, hsa-miR-6848-3p, hsa-miR-6777-3p, hsa-miR-5004-5p, hsa-miR-5580-5p, hsa-miR-7112-5p, hsa-miR-6721-5p, hsa-miR-575, hsa-miR-5001-3p, hsa-miR-200c-3p, hsa-miR-34b-3p, hsa-miR-9-5p, hsa-miR-151a-5p, hsa-miR-30d-3p, hsa-let-7a-3p, hsa-miR-6499-5p, hsa-miR-7-1-3p, hsa-miR-758-3p,
hsa-miR-3921, hsa-miR-4441, hsa-miR-4300, hsa-miR-6739-5p, hsa-miR-1247-5p, hsa-miR-505-3p, hsa-miR-3130-3p, hsa-miR-200b-3p, hsa-miR-6873-5p, hsa-miR-6081, hsa-miR-374b-3p, hsa-miR-4685-5p, hsa-miR-411-3p, hsa-miR-4306, hsa-miR-6790-5p, hsa-miR-6811-5p, hsa-miR-4666a-3p, hsa-miR-214-5p, hsa-miR-3689a-3p, hsa-miR-3925-5p, hsa-miR-148b-3p, hsa-miR-4294, hsa-miR-1249-5p, hsa-miR-548z, hsa-miR-6836-3p,
hsa-miR-1260a, hsa-miR-300, hsa-miR-6500-3p, hsa-miR-6859-5p, hsa-miR-3659, hsa-miR-6742-3p, hsa-miR-548e-5p, hsa-miR-6780a-5p, hsa-miR-33a-5p, hsa-miR-643, hsa-miR-5682, hsa-miR-3613-5p, hsa-miR-3150a-3p, hsa-miR-6789-5p, hsa-miR-619-3p, hsa-miR-484, hsa-miR-3192-5p, hsa-miR-6783-5p, hsa-miR-32-3p, hsa-miR-4649-5p, hsa-miR-3152-3p, hsa-miR-19b-3p, hsa-miR-3144-5p, hsa-miR-583, hsa-miR-6817-3p,
hsa-miR-6747-3p, hsa-miR-6895-3p, hsa-miR-7974, hsa-miR-6815-5p, hsa-miR-2054, hsa-miR-100-3p, hsa-miR-324-3p, hsa-miR-3924, hsa-miR-139-5p, hsa-miR-939-3p, hsa-miR-758-5p, hsa-miR-5187-3p, hsa-miR-940, hsa-miR-6778-3p, hsa-miR-1-3p, hsa-miR-150-3p, hsa-miR-30c-1-3p, hsa-miR-603, hsa-miR-548j-3p, hsa-miR-548ay-5p, hsa-miR-7108-5p, hsa-miR-6086, hsa-miR-6499-3p, hsa-miR-548az-5p, hsa-miR-6780a-3p,
hsa-miR-6733-3p, hsa-miR-203b-5p, hsa-miR-18b-5p, hsa-miR-384, hsa-miR-374a-3p, hsa-miR-6769b-5p, hsa-miR-4668-3p, hsa-miR-3622b-3p, hsa-miR-6784-3p, hsa-miR-7845-5p, hsa-miR-4286, hsa-miR-4682, hsa-miR-6892-5p, hsa-miR-28-5p, hsa-miR-7109-3p, hsa-miR-520d-3p, hsa-miR-6771-5p, hsa-miR-142-3p, hsa-miR-6852-5p, hsa-miR-522-5p, hsa-miR-6792-3p, hsa-miR-490-5p, hsa-miR-3685, hsa-miR-6730-3p, hsa-miR-6881-3p,
hsa-miR-4796-3p, hsa-miR-92a-3p, hsa-miR-7111-5p, hsa-miR-3175, hsa-miR-1250-3p, hsa-miR-6830-3p, hsa-miR-625-3p, hsa-miR-514b-3p, hsa-miR-4327, hsa-miR-6873-3p, hsa-miR-503-3p, hsa-miR-503-5p, hsa-miR-6865-3p, hsa-miR-890, hsa-miR-323a-3p, hsa-miR-4758-3p, hsa-miR-4642, hsa-miR-6889-5p, hsa-miR-6892-3p, hsa-miR-6766-5p, hsa-miR-548h-5p, hsa-miR-5587-3p, hsa-miR-6746-5p, hsa-miR-630, hsa-miR-126-3p,
hsa-miR-3927-3p, hsa-miR-548ae-3p, hsa-miR-3658, hsa-miR-129-5p, hsa-miR-8071, hsa-miR-16-5p, hsa-miR-5196-5p, hsa-miR-573, hsa-miR-142-5p, hsa-miR-93-5p, hsa-miR-592, hsa-miR-8063, hsa-miR-6748-5p, hsa-miR-3074-3p, hsa-miR-92a-1-5p, hsa-miR-4423-3p, hsa-miR-3140-5p, hsa-miR-4798-3p, hsa-miR-30e-5p, hsa-miR-584-5p, hsa-miR-6726-5p, hsa-miR-877-3p, hsa-miR-519a-5p, hsa-miR-3616-5p, hsa-miR-124-3p,
hsa-miR-106b-5p, hsa-miR-103a-3p, hsa-miR-5689, hsa-miR-6887-3p, hsa-miR-3942-5p, hsa-miR-135b-5p, hsa-miR-6724-5p, hsa-miR-191-5p, hsa-miR-6511b-5p, hsa-miR-3613-3p, hsa-miR-4734, hsa-miR-4669, hsa-miR-4795-5p, hsa-miR-196a-3p, hsa-miR-4793-5p, hsa-miR-568, hsa-let-7f-1-3p, hsa-miR-138-5p, hsa-miR-3976, hsa-miR-100-5p, hsa-miR-32-5p, hsa-miR-27b-5p, hsa-miR-6716-5p, hsa-miR-4680-3p, hsa-miR-6880-5p,
hsa-miR-4717-3p, hsa-miR-491-3p, hsa-miR-548ap-5p, hsa-miR-4695-5p, hsa-let-7a-5p, hsa-miR-3152-5p, hsa-miR-1181, hsa-miR-6797-5p, hsa-miR-7111-3p, hsa-miR-4311, hsa-miR-378b, hsa-miR-374c-5p, hsa-miR-4271, hsa-miR-3680-5p, hsa-miR-454-3p, hsa-miR-4668-5p, hsa-miR-3127-3p, hsa-miR-5685, hsa-miR-3180-3p, hsa-miR-6729-3p, hsa-miR-4316, hsa-miR-192-3p, hsa-miR-1827, hsa-miR-6845-3p, hsa-miR-6132,
hsa-miR-4632-3p, hsa-miR-362-3p, hsa-miR-195-5p, hsa-miR-1233-3p, hsa-miR-146a-5p, hsa-miR-1286, hsa-miR-4488, hsa-miR-6507-5p, hsa-miR-6089, hsa-miR-6870-5p, hsa-miR-1245a, hsa-miR-514a-5p, hsa-miR-3158-5p, hsa-miR-4781-3p, hsa-miR-4671-3p, hsa-miR-548k, hsa-miR-1207-5p, hsa-miR-4758-5p, hsa-miR-6807-5p, hsa-miR-5093, hsa-miR-6808-5p, hsa-miR-193a-3p, hsa-miR-1909-5p, hsa-miR-4715-3p, hsa-miR-1183,
hsa-miR-3941, hsa-miR-4465, hsa-miR-6516-5p, hsa-miR-5186, hsa-miR-2115-5p, hsa-miR-548am-5p, hsa-miR-6747-5p, hsa-miR-3689c, hsa-miR-5588-5p, hsa-miR-4524b-3p, hsa-miR-378c, hsa-miR-548av-3p, hsa-miR-146a-3p, hsa-miR-512-3p, hsa-miR-4495, hsa-miR-4728-5p, hsa-miR-6760-5p, hsa-miR-6868-5p, hsa-miR-130b-5p, hsa-miR-519d-3p, hsa-miR-3189-5p, hsa-miR-4531, hsa-miR-221-3p, hsa-miR-150-5p, hsa-miR-199b-3p,
hsa-miR-5008-3p, hsa-miR-660-5p, hsa-miR-15a-5p, hsa-miR-6504-3p, hsa-miR-23a-5p, hsa-miR-4743-3p, hsa-miR-4676-5p, hsa-miR-4644, hsa-miR-3173-5p, hsa-miR-511-3p, hsa-miR-34a-5p, hsa-miR-8054, hsa-miR-6885-5p, hsa-miR-148a-3p, hsa-miR-1972, hsa-miR-4690-3p, hsa-miR-4485-5p, hsa-miR-6127, hsa-miR-520c-5p, hsa-miR-6506-5p, hsa-miR-671-5p, hsa-miR-33a-3p, hsa-miR-513b-3p, hsa-miR-506-3p, hsa-miR-6779-5p,
hsa-miR-188-5p, hsa-miR-181d-3p, hsa-miR-26a-5p, hsa-miR-3117-3p, hsa-miR-222-5p, hsa-miR-4472, hsa-miR-660-3p, hsa-miR-497-5p, hsa-miR-3163, hsa-miR-544b, hsa-miR-574-5p, hsa-miR-4753-5p, hsa-miR-548o-3p, hsa-miR-4651, hsa-miR-23b-5p, hsa-miR-20a-3p, hsa-miR-3144-3p, hsa-miR-1294, hsa-miR-4453, hsa-miR-550a-3p, hsa-miR-4753-3p, hsa-miR-374c-3p, hsa-let-7b-5p, hsa-miR-5687, hsa-miR-520a-5p,
hsa-miR-296-5p, hsa-miR-3919, hsa-miR-183-5p, hsa-miR-7-2-3p, hsa-miR-27a-5p, hsa-miR-627-3p, hsa-miR-3910, hsa-miR-6783-3p, hsa-miR-5692a, hsa-miR-489-3p, hsa-miR-6824-5p, hsa-miR-203a-3p, hsa-miR-6738-3p, hsa-miR-4510, hsa-miR-550b-2-5p, hsa-miR-548h-3p, hsa-miR-4434, hsa-miR-6775-5p, hsa-miR-586, hsa-miR-6865-5p, hsa-miR-765, hsa-miR-4452, hsa-miR-2115-3p, hsa-miR-4741, hsa-miR-22-3p,
hsa-miR-6884-3p, hsa-miR-4650-5p, hsa-miR-7113-5p, hsa-miR-4697-3p, hsa-miR-122-5p, hsa-miR-1279, hsa-miR-4273, hsa-miR-5583-3p, hsa-miR-548w, hsa-miR-26a-1-3p, hsa-miR-181b-5p, hsa-miR-6718-5p, hsa-miR-485-5p, hsa-miR-199b-5p, hsa-miR-548v, hsa-miR-548l, hsa-miR-221-5p, hsa-miR-5193, hsa-miR-4302, hsa-miR-6877-5p, hsa-miR-145-3p, hsa-miR-1252-5p, hsa-miR-138-1-3p, hsa-miR-139-3p, hsa-miR-642a-3p,
hsa-miR-651-3p, hsa-miR-548ab, hsa-miR-6804-3p, hsa-miR-548bb-5p, hsa-miR-383-3p, hsa-miR-548b-5p, hsa-miR-125b-5p, hsa-miR-145-5p, hsa-miR-6837-5p, hsa-miR-887-5p, hsa-miR-27a-3p, hsa-miR-335-5p, hsa-miR-4282, hsa-miR-21-5p, hsa-miR-3133, hsa-miR-5703, hsa-miR-875-5p, hsa-miR-6791-3p, hsa-miR-3168, hsa-miR-3165, hsa-miR-4659b-5p, hsa-miR-4528, hsa-miR-524-3p, hsa-miR-6511a-5p, hsa-miR-3620-3p,
hsa-miR-5196-3p, hsa-miR-3622a-3p, hsa-let-7f-2-3p, hsa-miR-7113-3p, hsa-miR-214-3p, hsa-miR-4640-3p, hsa-miR-4747-5p, hsa-miR-6871-3p, hsa-miR-4252, hsa-miR-4675, hsa-miR-2276-5p, hsa-let-7b-3p, hsa-miR-31-3p, hsa-miR-25-3p, hsa-miR-6763-5p, hsa-miR-4524a-3p, hsa-miR-6779-3p, hsa-miR-877-5p, hsa-miR-211-3p, hsa-miR-378d, hsa-miR-1257, hsa-miR-3129-5p, hsa-miR-149-5p, hsa-miR-6769a-3p, hsa-miR-5706,
hsa-miR-125a-5p, hsa-miR-128-2-5p, hsa-miR-409-3p, hsa-miR-4457, hsa-miR-4290, hsa-miR-127-3p, hsa-miR-4328, hsa-miR-6795-5p, hsa-miR-4795-3p, hsa-miR-1909-3p, hsa-miR-190b-5p, hsa-miR-7153-3p, hsa-miR-4722-5p, hsa-miR-371a-5p, hsa-miR-3179, hsa-miR-4518, hsa-miR-520h, hsa-miR-373-3p, hsa-miR-548at-5p, hsa-miR-7-5p, hsa-miR-153-5p, hsa-miR-5590-3p, hsa-miR-4667-3p, hsa-miR-1227-5p, hsa-miR-192-5p,
hsa-miR-127-5p, hsa-miR-130a-3p, hsa-miR-155-5p, hsa-miR-6781-5p, hsa-miR-6838-5p, hsa-miR-424-5p, hsa-miR-4756-5p, hsa-miR-3123, hsa-miR-3184-5p, hsa-miR-196a-5p, hsa-miR-526a-5p, hsa-miR-4768-5p, hsa-miR-1273h-5p, hsa-miR-302e, hsa-miR-504-5p, hsa-miR-5691, hsa-miR-612, hsa-miR-1296-3p, hsa-miR-101-5p, hsa-miR-520f-5p, hsa-miR-378i, hsa-miR-550a-5p, hsa-miR-197-3p, hsa-miR-3660, hsa-miR-1238-5p,
hsa-miR-5580-3p, hsa-miR-6799-3p, hsa-miR-663b, hsa-miR-363-3p, hsa-miR-520e-3p, hsa-miR-548d-5p, hsa-miR-199a-3p, hsa-miR-548n, hsa-miR-3609, hsa-miR-4256, hsa-miR-1228-3p, hsa-miR-3183, hsa-miR-6722-3p, hsa-miR-29b-3p, hsa-miR-548aw, hsa-miR-1343-3p, hsa-miR-548p, hsa-miR-6848-5p, hsa-miR-6793-3p, hsa-miR-3148, hsa-miR-548aj-3p, hsa-miR-486-3p, hsa-miR-6073, hsa-miR-6805-3p, hsa-miR-340-5p,
hsa-miR-8065, hsa-miR-550a-3-5p, hsa-miR-6769b-3p, hsa-miR-148b-5p, hsa-miR-5702, hsa-miR-6515-3p, hsa-miR-548o-5p, hsa-miR-4778-5p, hsa-miR-548f-5p, hsa-miR-652-3p, hsa-miR-3201, hsa-miR-4722-3p, hsa-miR-1285-3p, hsa-miR-134-3p, hsa-miR-29a-3p, hsa-miR-28-3p, hsa-miR-15b-5p, hsa-miR-5698, hsa-miR-128-3p, hsa-miR-4645-3p, hsa-miR-6778-5p, hsa-miR-7108-3p, hsa-miR-6501-5p, hsa-miR-6882-5p, hsa-miR-4475,
hsa-miR-548ad-5p, hsa-miR-6878-5p, hsa-miR-4458, hsa-miR-5011-5p, hsa-miR-302d-3p, hsa-miR-196b-5p, hsa-miR-7110-3p, hsa-miR-3678-3p, hsa-miR-361-5p, hsa-miR-2113, hsa-miR-520c-3p, hsa-miR-10b-5p, hsa-miR-210-3p, hsa-miR-377-3p, hsa-miR-185-3p, hsa-miR-590-3p, hsa-miR-30d-5p, hsa-miR-200a-3p, hsa-miR-624-3p, hsa-miR-588, hsa-miR-642a-5p, hsa-miR-582-5p, hsa-miR-7706, hsa-miR-570-3p, hsa-miR-6812-5p,
hsa-miR-329-3p, hsa-miR-1343-5p, hsa-miR-30a-5p, hsa-miR-4763-3p, hsa-miR-337-3p, hsa-miR-5584-3p, hsa-miR-1321, hsa-miR-4797-5p, hsa-miR-6090, hsa-miR-4641, hsa-miR-4272, hsa-miR-4653-5p, hsa-miR-1825, hsa-miR-188-3p, hsa-miR-375-3p, hsa-miR-519c-5p, hsa-miR-548ah-5p, hsa-miR-7977, hsa-miR-217-5p, hsa-miR-6809-5p, hsa-miR-924, hsa-miR-548bb-3p, hsa-miR-128-1-5p, hsa-miR-4431, hsa-miR-29a-5p,
hsa-miR-6846-5p, hsa-miR-125b-1-3p, hsa-miR-545-5p, hsa-miR-422a, hsa-miR-4487, hsa-miR-204-5p, hsa-miR-1281, hsa-miR-4477b, hsa-miR-6133, hsa-miR-548aq-5p, hsa-miR-7856-5p, hsa-miR-6124, hsa-miR-218-5p, hsa-miR-3194-3p, hsa-miR-6737-3p, hsa-miR-4799-5p, hsa-miR-6847-5p, hsa-miR-4283, hsa-miR-4538, hsa-miR-2682-3p, hsa-miR-518e-5p, hsa-miR-520g-3p, hsa-miR-920, hsa-miR-6739-3p, hsa-miR-7851-3p,
hsa-miR-6869-5p, hsa-miR-450a-1-3p, hsa-miR-6798-5p, hsa-miR-4774-3p, hsa-miR-23b-3p
